Organism: Mus musculus
Source: miEAA, miRWalk Pathways mature

microRNAs (28):
- mmu-let-7b-5p
- mmu-miR-124-3p
- mmu-miR-126a-3p
- mmu-miR-133a-3p
- mmu-miR-136-5p
- mmu-miR-140-5p
- mmu-miR-145a-5p
- mmu-miR-155-5p
- mmu-miR-15a-5p
- mmu-miR-17-5p
- mmu-miR-181a-5p
- mmu-miR-190a-5p
- mmu-miR-223-3p
- mmu-miR-23b-3p
- mmu-miR-24-3p
- mmu-miR-26a-5p
- mmu-miR-27b-3p
- mmu-miR-298-5p
- mmu-miR-324-3p
- mmu-miR-33-5p
- mmu-miR-340-5p
- mmu-miR-346-5p
- mmu-miR-503-5p
- mmu-miR-7578
- mmu-miR-758-3p
- mmu-miR-7b-5p
- mmu-miR-9-5p
- mmu-mir-98

microRNA set: WP273 Ovarian Infertility Genes
